Organism: Homo sapiens
Source: DIANA-TarBase v9 (part 2 of 2)

Targets supported by HITS-CLIP, qCLASH, continued:
FOXK2, SOX4, RAB1A, GARS1, NHERF2, ACTR2, NDC1, PPHLN1, LAMC2, FNIP1, PALM2AKAP2, IPO9, GTPBP4, MPZL1, NECTIN3, UBE4B, SWAP70, NDFIP1, MED19, ALCAM, ZSWIM6, NDUFV1

Targets supported by Luciferase Reporter Assay, Microarrays, PAR-CLIP, RNA-Seq, pSILAC (1):
SHMT2

Targets supported by Luciferase Reporter Assay, Microarrays, RNA-Seq (1):
- MAX (MYC associated transcriptional regulator X)

Targets supported by Luciferase Reporter Assay, RNA-Seq, pSILAC (1):
AKR1C2

Targets supported by Microarrays (125):
- A4GALT (alpha 1,4-galactosyltransferase (P1PK blood group))
- APCDD1 (APC down-regulated 1)
- APOBEC3B (apolipoprotein B mRNA editing enzyme catalytic subunit 3B)
- APOLD1 (apolipoprotein L domain containing 1)
- ASPM (assembly factor for spindle microtubules)
- ATOH8 (atonal bHLH transcription factor 8)
- AUNIP (aurora kinase A and ninein interacting protein)
- BARD1 (BRCA1 associated RING domain 1)
- BLM (BLM RecQ like helicase)
- BUB1B (BUB1 mitotic checkpoint serine/threonine kinase B)
- C5 (complement C5)
- C9orf40 (chromosome 9 open reading frame 40)
- CASP9 (caspase 9)
- CCDC77 (coiled-coil domain containing 77)
- CDCA4 (cell division cycle associated 4)
- CDCA7 (cell division cycle associated 7)
- CDT1 (chromatin licensing and DNA replication factor 1)
- CENPQ (centromere protein Q)
- CENPU (centromere protein U)
- CEP128 (centrosomal protein 128)
- CHAF1B (chromatin assembly factor 1 subunit B)
- CHDH (choline dehydrogenase)
- CHTF18 (chromosome transmission fidelity factor 18)
- CPAP (centrosome assembly and centriole elongation protein)
- DHFRP1 (dihydrofolate reductase pseudogene 1)
- DNAJC9 (DnaJ heat shock protein family (Hsp40) member C9)
- DONSON (DNA replication fork stabilization factor DONSON)
- DSN1 (DSN1 component of MIS12 kinetochore complex)
- E2F1 (E2F transcription factor 1)
- E2F6 (E2F transcription factor 6)
- ECT2 (epithelial cell transforming 2)
- EFS (embryonal Fyn-associated substrate)
- ENOX2 (ecto-NOX disulfide-thiol exchanger 2)
- ERFE (erythroferrone)
- EZH2 (enhancer of zeste 2 polycomb repressive complex 2 subunit)
- FAM111A (FAM111 trypsin like peptidase A)
- FANCA (FA complementation group A)
- FANCD2 (FA complementation group D2)
- FANCE (FA complementation group E)
- FANCG (FA complementation group G)
- FANCI (FA complementation group I)
- FANCM (FA complementation group M)
- FBXO5 (F-box protein 5)
- FIRRM (FIGNL1 interacting regulator of recombination and mitosis)
- GIMAP2 (GTPase, IMAP family member 2)
- GINS2 (GINS complex subunit 2)
- GINS3 (GINS complex subunit 3)
- GJB2 (gap junction protein beta 2)
- GMNN (geminin DNA replication inhibitor)
- H1-3 (H1.3 linker histone, cluster member)
- HASPIN (histone H3 associated protein kinase)
- HMGB1 (high mobility group box 1)
- HSBP1P2 (heat shock factor binding protein 1 pseudogene 2)
- ITPKA (inositol-trisphosphate 3-kinase A)
- KIF11 (kinesin family member 11)
- KIF15 (kinesin family member 15)
- KIF22 (kinesin family member 22)
- KNTC1 (kinetochore associated 1)
- LEF1 (lymphoid enhancer binding factor 1)
- LMCD1 (LIM and cysteine rich domains 1)
- LOXL1 (lysyl oxidase like 1)
- LRR1 (leucine rich repeat protein 1)
- MAP7D3 (MAP7 domain containing 3)
- MCM10 (minichromosome maintenance 10 replication initiation factor)
- MCM3 (minichromosome maintenance complex component 3)
- MCM8 (minichromosome maintenance 8 homologous recombination repair factor)
- MELK (maternal embryonic leucine zipper kinase)
- MND1 (meiotic nuclear divisions 1)
- MTFR2 (mitochondrial fission regulator 2)
- MYB (MYB proto-oncogene, transcription factor)
- MYBL1 (MYB proto-oncogene like 1)
- NCAPH (non-SMC condensin I complex subunit H)
- NCAPH2 (non-SMC condensin II complex subunit H2)
- NDC80 (NDC80 kinetochore complex component)
- NLRP3 (NLR family pyrin domain containing 3)
- NPPC (natriuretic peptide C)
- NT5DC3 (5'-nucleotidase domain containing 3)
- OIP5 (Opa interacting protein 5)
- ORC6 (origin recognition complex subunit 6)
- PCLAF (PCNA clamp associated factor)
- PCNA (proliferating cell nuclear antigen)
- PCNT (pericentrin)
- PCYOX1L (prenylcysteine oxidase 1 like)
- PEX11B (peroxisomal biogenesis factor 11 beta)
- PHETA2 (PH domain containing endocytic trafficking adaptor 2)
- PKMYT1 (protein kinase, membrane associated tyrosine/threonine 1)
- PKN3 (protein kinase N3)
- PLEK2 (pleckstrin 2)
- POLA1 (DNA polymerase alpha 1, catalytic subunit)
- POLD1 (DNA polymerase delta 1, catalytic subunit)
- POLE (DNA polymerase epsilon, catalytic subunit)
- POLE2 (DNA polymerase epsilon 2, accessory subunit)
- POLQ (DNA polymerase theta)
- PRPF40B (pre-mRNA processing factor 40B)
- PSMC3IP (PSMC3 interacting protein)
- PXYLP1 (2-phosphoxylose phosphatase 1)
- RACGAP1 (Rac GTPase activating protein 1)
- RAD51 (RAD51 recombinase)
- RASSF3 (Ras association domain family member 3)
- RCC1 (regulator of chromosome condensation 1)
- RFC5 (replication factor C subunit 5)
- RFLNB (refilin B)
- RRM2 (ribonucleotide reductase regulatory subunit M2)
- SFXN2 (sideroflexin 2)
- SGO1 (shugoshin 1)
- SHCBP1 (SHC binding and spindle associated 1)
- SHMT1 (serine hydroxymethyltransferase 1)
- SIX1 (SIX homeobox 1)
- SKA1 (spindle and kinetochore associated complex subunit 1)
- SLC35D2 (solute carrier family 35 member D2)
- SMCO4 (single-pass membrane protein with coiled-coil domains 4)
- SOAT1 (sterol O-acyltransferase 1)
- SPC25 (SPC25 component of NDC80 kinetochore complex)
- TACC1 (transforming acidic coiled-coil containing protein 1)
- TEDC2 (tubulin epsilon and delta complex 2)
- TERT (telomerase reverse transcriptase)
- TJP2 (tight junction protein 2)
- TK1 (thymidine kinase 1)
- TMC8 (transmembrane channel like 8)
- TOP2A (DNA topoisomerase II alpha)
- TYMS (thymidylate synthetase)
- UBE2C (ubiquitin conjugating enzyme E2 C)
- VAV3 (vav guanine nucleotide exchange factor 3)
- ZNF395 (zinc finger protein 395)
- ZWINT (ZW10 interacting kinetochore protein)

Targets supported by Microarrays, PAR-CLIP (15):
CDC6 CDCA5 DNMT1 E2F2 GPATCH11 NHLRC2 NUP58 PARP16 PHLDA2 PRIM1 RAC2 RECQL4 RFC4 SYNE2 TACC3

Targets supported by Microarrays, PAR-CLIP, RNA-Seq (12):
- AREL1 (apoptosis resistant E3 ubiquitin protein ligase 1)
- CHEK1 (checkpoint kinase 1)
- COPRS (coordinator of PRMT5 and differentiation stimulator)
- DAZAP2 (DAZ associated protein 2)
- DCAF7 (DDB1 and CUL4 associated factor 7)
- DLX1 (distal-less homeobox 1)
- ELMO2 (engulfment and cell motility 2)
- EPHA2 (EPH receptor A2)
- NF2 (NF2, moesin-ezrin-radixin like (MERLIN) tumor suppressor)
- SLC30A7 (solute carrier family 30 member 7)
- TGFBR3 (transforming growth factor beta receptor 3)
- TMEM164 (transmembrane protein 164)

Targets supported by Microarrays, PAR-CLIP, RNA-Seq, qCLASH (1):
LRRC40

Targets supported by Microarrays, PAR-CLIP, qCLASH (3):
- NCAPG (non-SMC condensin I complex subunit G)
- NFKB2 (nuclear factor kappa B subunit 2)
- PSIP1 (PC4 and SRSF1 interacting protein 1)

Targets supported by Microarrays, RNA-Seq (32):
ADCY9 ASF1B BTRC C11orf24 CBX1 CCNA2 CEP44 CHST14 ENDOD1 EPDR1 ERRFI1 FAM20B GLO1 HMGCR HPRT1 MORC4 MPST NAGA PITPNB RTKN2 SENP1 SEPHS1 SLC35G1 SNX9 SSX2IP
TMTC1 TRIP13 TYW3 USP39 WWTR1 ZNF365 ZNF512B

Targets supported by Microarrays, pSILAC (1):
MCM4

Targets supported by Microarrays, qCLASH (1):
CKAP2L

Targets supported by PAR-CLIP (832):
SPINT1, BRAT1, ZBTB14, SNPH, MUL1, CLUH, TMEM109, USP34, ERF, GAREM2, CAMSAP3, KIF1C, RNMT, RPL17, GTF2E1, TCTN3, RNF168, PRELID3B, ZBTB4, DMWD, EMC1, NDUFB9, ANKRD10, PUS3, TLCD1,
ARHGAP23, SYF2, KIF14, SRP14, ZSWIM1, CDS1, CD8B, FZR1, NAA30, RNF170, PHYH, TET1, FAM168A, BACH1, B4GALT1, DCHS1, ATP6V0D1, STRN4, SEMA3A, CTBP1, CENPF, HAPSTR1, MCM2, ZNF850, CALM3,
ZBTB20, WNK4, TRAP1, PPP1R9B, SIRT7, BCAP31, DHPS, SUGP1, B3GNT5, NLRX1, CCND3, ADAM15, ZSWIM8, LYRM2, PANK2, COL4A6, KANSL1, CYTH3, MFAP1, ATP5F1A, NFYC, NAPEPLD, PSMA7, ARHGAP31, ZNF214,
KDELR2, CREB1, KDM5C, SH3GL2, NECTIN2, CD44, VASP, ADRM1, PTPN11, FAAP20, RC3H1, PFKL, PCNX3, PPT1, ZNF714, RPL8, GALNT11, TMEM65, PRPF3, SH3PXD2B, ICE1, DPF2, MINDY3, FOS, COX5A,
CDK12, ZNF639, TCF3, IRS2, SEC14L2, TFIP11, CMPK1, TSPAN18, CSTF2T, MEMO1, NECAB3, KCNC4, MRPS16, ZNF451, PAXBP1, DDIT3, SRRT, SLC25A25, ATP2C1, SEC23A, NTSR1, MAFG, GATA3, WNK2, ENSG00000260272,
CNIH4, GORASP2, KMT2B, REXO1, ZC3H12C, MTERF4, HAX1, INSIG1, VPS51, BORCS7, PEBP1, DHX15, MLXIPL, SEC14L4, RAI1, RPL5, ZNF469, RIMS2, RPF2, RAN, THUMPD1, PRKCZ, ITGA4, VGLL4, NOP2,
FXR1, GPALPP1, BAHD1, TENT5B, ZNF333, SCAF1, ZNF12, DHX38, MOSPD3, N4BP3, FARSA, MOAP1, TSEN34, MAP3K7, GDE1, RBMX, CABIN1, NAP1L3, DHX8, ELK1, PRMT1, RASSF6, TROAP, CNOT12, FBXO45,
CCDC117, PPP4R2, CTR9, SMG7, PPM1A, ZNF552, SGPL1, EBF3, SLAMF1, ZNF839, WDR11, EIF5A, ZBTB40, AGL, NAP1L1, NUP210, MALT1, OPA3, NACC2, HOMEZ, DOCK8, ST3GAL1, AP1B1, EXT1, DDX42,
EHMT2, CD74, TUSC2, CAPZB, ZNF516, POLE3, PTOV1, PUS1, CLCF1, CFL1, ADGRE2, WDR36, WASF2, TOB1, RNF111, NEU3, APEX2, ICAM1, RASA1, AEN, ARK2N, UBA52, PIP4P2, GALNT5, CYB5B,
KLF13, SIGIRR, ZBTB7A, ILF2, BAHCC1, PFN2, SIRT1, SERTAD1, ZNF22, RSBN1L, FUNDC2, DOC2B, SEMA4G, SNX25, IER5, LMTK2, RPRD1A, TNRC6A, DKK1, NCOA1, RFX7, GATD1, FHIP2A, TXNL4B, MED25,
MEF2D, RCOR1, FPGT-TNNI3K, STIP1, ARID3A, CMIP, NACC1, PLCG1, TACC2, SLC39A7, ZFP36L2, MOB1B, KRT19, LHFPL2, TTL, SBF1, ZBTB7B, ENO1, EFNA2, DOCK3, ISG20L2, DUSP22, ZBTB37, KLC2, ZMYND8,
NPW, MT-ND2, ACBD5, KLHL15, LDAF1, CDC42SE2, SMAP1, COQ8B, SESN1, ARHGDIA, MAD2L1BP, ANKRD17, LMO4, KIF18B, IMP4, IKBKB, NQO1, KCTD7, HNRNPD, MAPK8IP1, RTF1, EFTUD2, ANAPC15, SZRD1, ATP2A2,
CSNK1G1, GPCPD1, ZNF142, LGALSL, CLNS1A, ACAP3, COPS2, ATP6V1E1, FNDC3A, INTS1, KDM6B, FBXL18, SF3B4, PIM3, KLHDC4, ZNF8, TENT4B, MRPL50, SLC38A5, OGFR, DMTN, ZNF597, DVL1, PAPOLA, PDK2,
ZNF436, SLC10A5, PSMD3, HECTD1, C5orf24, EIF2S1, ZBED8L, TMEM147, PIEZO1, MAP3K9, ECD, CNNM2, GSDME, ZNF91, FBXO9, PXN, GOLGA5, TNF, ARHGEF19, B3GNT7, RAD21, ACTR5, CA10, NCOA2, PCYT2,
CACNA1A, TUT4, TIAL1, POLR1D, ARHGAP5, FMR1, SOD2, PHF24, CDON, HDLBP, TAP2, KAT6A, ZNF503, UNC5B, KLF5, SOX5, CAPZA1, GNL1, GPATCH3, CRY2, PRPF19, ACTL6A, ZHX3, ABHD13, LAMTOR2,
KIF20A, CLU, ESRP1, SLC2A14, MT-CO1, WDR64, ERLIN2, MRPS35, PHLPP1, ANKRD13D, UBL4A, HNRNPUL1, RPS18, CCT3, KDM4B, ARHGAP39, POLR2A, IQSEC1, LMNB1, ZNF574, SETD7, RFC3, SND1, PSMD6, HOXB6,
RLF, CEP295, CDV3, ZNF207, CSNK2A3, PLAG1, ADARB1, ABCD1, HSPA2, ATF5, CPSF3, PRKCSH, TERF2, BACH2, SLC4A2, EEF1G, COL22A1, RNF4, PCBP2, LCORL, USP5, TAF9, BCL7C, LRP10, SATB2,
ZBTB38, COPZ1, CCN1, ZNF562, TICAM1, MSX1, UCP2, PABPC3, TRABD, TNPO2, ZFHX4, PELP1, CC2D2A, WDR54, GTF3C1, SOCS5, ERC1, SIPA1, PLEKHA7, RBM26, PDIA4, EARS2, MUC16, SLC25A23, CELF1,
RAP1GAP2, FCHSD1, BABAM2, CDC73, PPIB, LY9, CSNK2B, UBALD2, GIPC1, IRX4, RBM12, ARF1, DMD, LZTS2, PGCKA1, NOL7, ZNF629, CKAP4, CHML, RALGAPA1, KHDC4, GINS1, RAB11FIP4, EGR1, ATOSA,
BBX, TMEM79, PLRG1, ATP1A1, ZIC2, WBP2, IER3, FOXK1, CYBC1, DDX10, ST3GAL2, SERTAD2, DPP9, DNAJA4, NDE1, DESI2, SREBF1, TBC1D14, MEPCE, RDH10, CILK1, EDF1, TIGAR, GFOD1, SPATA13,
PABPC1, ADGRL1, ZBTB33, GMEB1, IL17RA, LSM10, CRAMP1, ZNF324, NPTN, PABPC4, PPP6R1, MYPOP, RCC1L, PDCD2L, CDC25B, ZNF431, LMBR1L, ZNF25, ZSCAN16, SOS1, NPR3, GUCA1B, UBE2L3, PLAA, TLL2,
PRRC1, UBE2O, UTP23, RPS9, C2CD3, MORF4L1, DUSP8, NUP93, SZT2, KRT8, ST14, OAS2, SRM, LNX2, MED20, MORC3, OR14A2, AATF, FRS2, ZHX1, RNF215, MDH1, PELO, LRP6, RIN1,
CNNM4, CEP192, SEC62, DOT1L, PTPRU, FNTB, PACC1, SAMM50, SMC4, LSM2, KPNA3, ALDH1A3, GABARAP, RBM6, EBAG9, RNF208, ZFX, FHDC1, RORA, TUBB, SKI, DDIT4, LSR, TRAF4, CYC1,
ADIPOR2, MBD5, SF3A2, GEMIN5, CCAR2, EFCAB8, MRPL51, PTPRG, FAM169A, DBNL, LONRF3, CHM, GOSR1, ZNF316, NAF1, MACROH2A1, DAPK3, BTG2, ZNF628, NDUFAB1, TSC22D1, TMEM94, ZFR, KCNAB2, SEMA6A,
LRRC41, PLCL2, CEBPB, APEH, KBTBD8, RPRD2, CDC7, ZNF107, MPP2, RER1, ITGA7, PIK3AP1, INTS11, STAT3, PRRC2C, ZNF564, EIF4A2, SFPQ, TMPO, NOC2L, ITPRID2, PPP1R15A, NAB2, ATF7IP2, NUP188,
ALX1, PRIM2, PRRC2B, DLG5, KRR1, COG2, DYRK3, UNC45A, PMVK, PDZD2, ATG5, PTPN14, KLHDC3, POFUT1, NCOR2, FHIP1B, LRFN3, FSTL5, H2AC8, GSTP1, AQP3, TMED9, NOL4L, GRHL3, TSR2,
CADM1, DCAF8L2, SFSWAP, RBM4, TRIM56, HOXD8, ATG16L1, RMP64, MRRF, TEKT5, COG3, LIPT1, PEX13, ALS2, UBXN7, ITPKC, PPIP5K2, NDRG1, RERE, PTDSS1, BRWD1, DCP1A, PES1, CHIC1, SMARCC2,
FOXJ2, RNF10, NXPH4, ATP5PF, PAIP2, PPIL3, RETREG3, ZNF367, TUFM, JPT1, GAB2, KCNK5, CCNT1, ZBTB17, CCDC97, EXOSC10, CDKN1B, FURIN, GRIN2C, COPS7A, PHB2, TUBG1, SLCO4A1, RBM20, ABCA2,
TEDC1, SRSF6, RESF1, SOCS7, LAMP1, SAE1, AKT1S1, ZXDB, AHCY, PSMD12, C2CD5, LRRC23, MEGF8, PHLPP2, OTUB2, OBSL1, PER1, DDX3X, HYPK, PIK3R4, CCM2, RAB40C, PSEN1, PUM2, RPL31,
SSPN, LATS2, CDC27, KANSL3, CHTOP, MRPS7, RRM1, RPS6KA4, ATAT1, KCP, CCT6A, PJA2, DNAJA3, SPTBN1, GRWD1, OSBPL5, CCDC192, COL18A1, ZBTB39, ARRDC3, SLC1A5, PLEKHM2, TRIP12, RPL3, UBE2E1,
PDE4A, DDX18, PRKCD, PGAP4, ANKRD27, MTIF2, CLIC5, USP49, KLHL9, LCMT1, RNF169, CYP1B1, DNA2, ACTG1, ENSG00000260836, DDX24, TIMM17A, BUB3, ENSA, DNAAF5, PCSK6, HMMR, APH1A, RPL18, BAG6,
MMP15, ZNF407, YLPM1, WHAMM, UHRF1, SNAPC2, NKIRAS1, CEP120, MIER3, FUBP1, FBRSL1, ATN1, MID1IP1, BAG3, PLK1, POU2F2, TCOF1, RPS6, DKC1, MAPK1, MAML1, TONSL, LIG1, PCF11, CASKIN2,
NTN1, IRF2BPL, ATOSB, MSL2, EIF1, PKD1, CSNK1A1, SCRIB, SEMA6B, MAP3K4, DDX31, VN1R1, CNOT2, PA2G4, LONRF1, MTF1, ALDH16A1, EIF1AD, PAK6, NCOA5, CTNNA1, MAVS, AHNAK, PDE4D, ZNF611,
SNRNP27, DCAF6, RHBDL3, KLHDC10, SCD5, TMEM125, ADAP1

Targets supported by PAR-CLIP, RNA-Seq (122):
TOR4A, PLXNA1, ZBTB44, ZMIZ2, THRA, RO60, RNPEPL1, CRK, DRAM1, ZBTB41, ZMIZ1, RTL10, REXO4, PCGF5, MECP2, COX11, PLAGL2, MLEC, STS, TDP2, JDP2, UNG, MMGT1, ACTB, CSF1,
B4GALT5, ITGA3, THAP7, EVA1C, DUS3L, GAS1, GLRX2, POM121, LGR4, IDH1, WDR82, SOCS6, TRMT112, CDR2L, RNF138, MDC1, TRIB3, PCIF1, TNXB, TEP1, CDK4, PHLDB1, MYO10, R3HDM4, RCAN3,
HGH1, MAGED2, PRSS12, IGF2BP1, OSGIN1, PLXND1, MAP3K6, MTA2, GALNT1, HSBP1, IWS1, JMJD8, MLLT3, CLDND1, GNPDA1, ADNP2, DUSP4, BCL10, INPPL1, ELOA, UBASH3B, KCTD5, HSF1, ICMT, TRIM25,
ADGRE5, ZFAND2A, BLTP3A, DCBLD2, MAP3K2, TNFSF9, PLCXD2, TRAM2, EDEM1, ARHGAP1, MTMR3, LAMP2, ULK1, ARHGAP29, STARD4, ARF3, ILK, AGRN, SQSTM1, PROSER2, DELE1, RAB11FIP5, BTN3A2, SLC29A1, MED21,
TPRN, GDF15, CDCP1, KLHL42, SERPINE2, ITPR3, CASP2, PTBP1, PLEKHA2, TNFRSF12A, RGP1, PLEKHB2, DDAH1, GOLPH3, LY6E, PPP1R13L, FBXL19, SSRP1, SPNS1, PDE3A, SS18, LRP5

Targets supported by PAR-CLIP, RNA-Seq, pSILAC (1):
- JPT2 (Jupiter microtubule associated homolog 2)

Targets supported by PAR-CLIP, RNA-Seq, pSILAC, qCLASH (1):
EIF4B

Targets supported by PAR-CLIP, RNA-Seq, qCLASH (14):
- ALDH9A1 (aldehyde dehydrogenase 9 family member A1)
- GABARAPL1 (GABA type A receptor associated protein like 1)
- GNAI3 (G protein subunit alpha i3)
- KLF10 (KLF transcription factor 10)
- MIDN (midnolin)
- NECAP2 (NECAP endocytosis associated 2)
- NHSL3 (NHS like 3)
- PLCD3 (phospholipase C delta 3)
- PPP3R1 (protein phosphatase 3 regulatory subunit B, alpha)
- RAP2A (RAP2A, member of RAS oncogene family)
- RPS6KA1 (ribosomal protein S6 kinase A1)
- RTL6 (retrotransposon Gag like 6)
- TJP1 (tight junction protein 1)
- UHMK1 (U2AF homology motif kinase 1)

Targets supported by PAR-CLIP, pSILAC, qCLASH (1):
- DDX21 (DExD-box helicase 21)

Targets supported by PAR-CLIP, qCLASH (37):
- FIZ1 (FLT3 interacting zinc finger 1)
- KLF6 (KLF transcription factor 6)
- RPLP0 (ribosomal protein lateral stalk subunit P0)
- MARS1 (methionyl-tRNA synthetase 1)
- GPI (glucose-6-phosphate isomerase)
- EIF4G1 (eukaryotic translation initiation factor 4 gamma 1)
- PRR12 (proline rich 12)
- SAP130 (Sin3A associated protein 130)
- FUS (FUS DNA/RNA binding protein)
- PPP4R3B (protein phosphatase 4 regulatory subunit 3B)
- LAS1L (LAS1 like ribosome biogenesis factor)
- ARID4B (AT-rich interaction domain 4B)
- HCFC2 (host cell factor C2)
- SEC13 (SEC13 homolog, nuclear pore and COPII component)
- SLC25A3 (solute carrier family 25 member 3)
- IL6R (interleukin 6 receptor)
- RAB29 (RAB29, member RAS oncogene family)
- PHF13 (PHD finger protein 13)
- FSCN1 (fascin actin-bundling protein 1)
- ARID3B (AT-rich interaction domain 3B)
- PEDS1-UBE2V1 (PEDS1-UBE2V1 readthrough)
- NELFB (negative elongation factor complex member B)
- PAF1 (PAF1 component of Paf1/RNA polymerase II complex)
- GCN1 (GCN1 activator of EIF2AK4)
- PFN1 (profilin 1)
- SP3 (Sp3 transcription factor)
- WDR45B (WD repeat domain 45B)
- GRK2 (G protein-coupled receptor kinase 2)
- SP1 (Sp1 transcription factor)
- MTAP (methylthioadenosine phosphorylase)
- SEPTIN9 (septin 9)
- CYB5R4 (cytochrome b5 reductase 4)
- NSUN2 (NOP2/Sun RNA methyltransferase 2)
- PALB2 (partner and localizer of BRCA2)
- TSPYL1 (TSPY like 1)
- TRIM28 (tripartite motif containing 28)
- TUBB4B (tubulin beta 4B class IVb)

Targets supported by RNA-Seq (510):
BOLA2-SMG1P6, NHSL1, BOD1, PPP1CA, LAMB3, ZNF704, STK17A, ANKRD13A, TIMP4, ITGAV, OGFRL1, EMB, NCKAP5L, DNMBP, SLC36A1, E2F7, CDK14, TNC, FSTL3, NREP, FOXQ1, NOG, PPT2, IGF1, FOCAD,
WASHC4, TBC1D5, PLCXD3, ACOT8, DIO2, GLIS2, TMEM167B, TPBG, NEIL2, CPNE3, MATCAP1, AP5Z1, TRIM47, CTTNBP2NL, SLFN5, SLC35B1, GLS, SSTR1, TMEM135, SLPI, ADCY3, PRKAA2, ZNF787, SKA2, GABRE,
PARP8, MSLN, NLGN2, NEK7, FERMT1, GPC1, LTBP2, HDAC3, ANPEP, TNFAIP8, ERBB2, PRAG1, PITPNM3, TAF1C, TESK1, SH3BGRL, SLC67A2, PIP5K1A, DNAJB9, ATXN2L, H4C11, DYNLT4, PLEKHG5, PITPNM1, STAC,
GLI2, IGSF10, FOXC2, DSTYK, KIF7, UFL1, MLLT11, P3H2, TWSG1, PRKAR1B, TP53BP2, SEC22C, TINAGL1, KRT7, CDK17, BNC2, ACD, PIK3R2, FGF2, TLL1, SERPINB5, DOCK10, MAMDC4, STIM2, MED15,
OLFML2A, CYP24A1, RBMS2, SLC19A1, PISD, TOMM34, SNAI2, CHSY1, RAB11FIP3, MEX3C, LARS2, ZKSCAN2, MKX, FGD1, SPDL1, LRP1, EPHA5, TPD52, HSPB8, NUAK1, CDIP1, PXDC1, FZD2, FOXL1, DNAJB2,
MICALL1, GEM, FBXO32, LBH, EXTL3, SERINC2, P2RX5, RPL17-C18orf32, NOL9, SNX18, PLEKHG4, LIPG, LRP4, ANXA8, NR1D1, POLR2D, CDA, RAP2B, HTR1D, TMEM216, EMC6, CRIP2, EPS8L2, MVB12A, PID1,
RASIP1, CDH13, BRWD3, MINPP1, DOK7, ACTR3, DPP7, MED10, MMP2, LEPROTL1, SERINC1, PDGFC, ASPNAT, KLHL29, FAT4, NUP50, COMMD3-BMI1, MAP4K5, SPOCK1, PPM1F, GBE1, IFITM2, MOGS, TRAPPC14, FOXF2,
COL25A1, PRR5L, PLSCR3, CAPRIN2, MSRB3, F3, CDC42EP3, COL4A1, SAMD9, PEA15, MAP2, SUCLA2, PDGFRB, CRYBG1, IFIT2, MSRA, FYTTD1, ORAI1, SFXN1, CLDN4, POMK, COL1A1, SEMA3C, PSMG3, LRRC8C,
TPST1, ABLIM3, MFAP2, OASL, WSB1, CMTM3, FHL3, TIMP3, TMEM181, RNH1, VGLL3, IGFBP4, RAB22A, STAMBPL1, SLC41A2, IFITM3, FOXN2, MRTFA, IDH3A, NR2C2, DMAC2, KIDINS220, RALB, SLCO1B3-SLCO1B7, TUBB6,
LYPD1, GPR37, CBFB, PARP14, SLC26A2, TMEM222, NSMF, MFSD12, SMG9, DCTD, CLDN12, LIF, BCAR1, AMER1, SLC25A24, AKR1C3, UBE2Z, NTN4, FCHSD2, BCAT2, SCRN1, PPP1R26, EMD, TMEM184A, ID3,
CDKN2AIP, KSR1, MAP3K14, PRXL2C, SMAD4, KCTD12, NCLN, FADS2, KCNJ12, CD59, SMAD7, BMP6, TLE1, TUFT1, PNRC2, DTL, IGF2BP3, DHCR24, TMEM158, SLC22A3, DNLZ, TMPPE, ANKRD52, ABRAXAS2, EPHB2,
CDKL5, NUDT4, CXCR4, PARVA, RPIA, RAB27B, YDJC, ARPC4, C8orf82, NEFH, NUS1, RIPK4, CAV1, SLC39A13, NPR1, EFNB1, COL27A1, B4GALNT1, PRRG1, CLIC4, UGCG, RAB30, ITPRIP, MYOCD, ASNS,
CLDN1, RASAL2, TPM1, GALNT10, WDR24, IDS, GLIPR1, SYNJ2, SLC49A4, DUS4L-BCAP29, IL11, INO80C, CSRNP1, ADAM19, DUSP16, MYPN, SEMA4B, LGR5, RARG, KCNG1, STX1A, NCR3LG1, TMEM44, NFATC4, SDC4,
BMERB1, ROR1, WNT9A, PPIC, ELAPOR2, LUZP1, ST6GALNAC4, TBC1D9, ATP6V1C1, WNT5A, KCTD21, FTL, GLIPR2, LAMA4, EOLA2, PHACTR2, APOL6, NAV3, ECE1, NEURL1, ITPRIPL2, TGFB1I1, ADAMTS15, SLC12A8, CAPN15,
EPB41, TGFBR1, FAM114A2, KIFC2, DDA1, YAP1, FAM89B, AQP1, NIPA1, OSER1, PLAUR, ANKS6, PTHLH, NHS, LGALS8, RARA, OSBP2, TFAM, WDR48, SLC39A10, C1QBP, NUDT15, CCDC85C, F2R, DOK3,
SLC9A8, ABCE1, YIPF2, LIPA, SLC3A2, FAF2, FBLN5, LPCAT2, SLC7A6, ADGRB2, POLDIP2, TUG1, FHL2, IFI44L, RAB31, BTBD6, TSPAN12, PYGB, SLC6A8, TSKU, STIL, CYP51A1, GATA6, SPINK6, SNRPD3,
CD151, TMEM129, KIAA1191, SLCO2A1, ELL2, PPAT, DSC2, LEMD2, MGLL, ANOS1, C21orf91, ZC3H12A, MEX3D, HAS2, SHISAL1, RUNX2, ADAM12, PHLDA3, SLC6A9, ATXN7L2, CACHD1, IDE, CCDC50, GRINA, ADGRG1,
CTDSP1, PLD6, HSPA13, FERMT2, CD2AP, SLC48A1, PTPRB, ZFTA, NPDC1, IER3IP1, DPYSL2, SREK1IP1, BMP1, ITGA11, ANKRD28, ANGEL1, ABCA1, ANTXR1, GJA1, BCAR3, SMARCA1, MBOAT2, UBP1, ATP2A3, ZDBF2,
IFIT1, PLSCR4, BEGAIN, PDGFA, FRMD6, IGFBP3, MYADM, IFIT3, TFE3, IL1RAP, IFI16, CHKB-CPT1B, ELF4, FKBP9, TGFBI, CD99L2, TBC1D2, PTPRK, AMMECR1, VANGL1, HRH1, ACKR3, UTP18, CAV2, ABHD4,
CA12, EPS8, TEX261, TSR1, SGTA, MAPK6, PIGA, EML4, IFRD1, VEGFC, SLC25A37, APPL1, CCN2, STRADB, ST3GAL4, B4GALT4, MAFK, SLC44A2, KLHL2, PPP1R12C, CRLF1, SLC1A4, CMTM6, CCN5, PM20D2,
LBR, PDP1, VCF1, NUDT3, ZNG1F, CUL4B, SLC35D1, AK4, ZYX, HS6ST2

Targets supported by RNA-Seq, pSILAC (2):
- PIP4K2C (phosphatidylinositol-5-phosphate 4-kinase type 2 gamma)
- RAVER1 (ribonucleoprotein, PTB binding 1)

Targets supported by RNA-Seq, qCLASH (20):
- AMOTL1 (angiomotin like 1)
- ATP6V1B2 (ATPase H+ transporting V1 subunit B2)
- AXL (AXL receptor tyrosine kinase)
- CHPT1 (choline phosphotransferase 1)
- CNN3 (calponin 3)
- FBN2 (fibrillin 2)
- ITGB3 (integrin subunit beta 3)
- KLF7 (KLF transcription factor 7)
- KLHL18 (kelch like family member 18)
- PCBD1 (pterin-4 alpha-carbinolamine dehydratase 1)
- RPS6KB2 (ribosomal protein S6 kinase B2)
- SLC1A1 (solute carrier family 1 member 1)
- SLC38A2 (solute carrier family 38 member 2)
- SMAD3 (SMAD family member 3)
- SMYD5 (SMYD family member 5)
- THG1L (tRNA-histidine guanylyltransferase 1 like)
- TMEM127 (transmembrane protein 127)
- TRIP6 (thyroid hormone receptor interactor 6)
- UAP1L1 (UDP-N-acetylglucosamine pyrophosphorylase 1 like 1)
- ZFP36L1 (ZFP36 like 1 zinc finger CCCH-type)

Targets supported by pSILAC (13):
MRPL4, ENSG00000198211, DUT, XPO1, PFDN2, PLIN3, DAGLB, MAT2A, NOSIP, LASP1, ADI1, NMD3, KPNA2

Targets supported by pSILAC, qCLASH (2):
- EIF3I (eukaryotic translation initiation factor 3 subunit I)
- TUBA1B (tubulin alpha 1b)

Targets supported by qCLASH (138):
ACSS2 AHCYL1 AHSA1 AKIRIN1 ALKBH7 ANO1 AP2S1 APRT ARHGEF17 ARHGEF7 ARL6IP1 ATAD3A BAX BPHL BYSL CAPN7 CBR1 CCDC86 CFAP298 CHD3 CHP1 CLDN23 COTL1 CPNE8 CTU2
DACH1 DCAF13 DENND6B DGCR2 DIAPH3 DPP4 ECPAS EIF3A EIF4ENIF1 ENSG00000255663 ENSG00000258539 ESYT2 FAF1 FIG4 FTH1 GLUD1 GPAT3 GPX1 GTF2F1 H4C16 HDAC1 HIC1 HIVEP1 HNRNPA0 HSPBP1
IER5L IGFN1 JOSD1 KANSL2 KAT5 LONP2 LRCH2 LRRK1 LSM4 MCU METTL24 MGAT4B MLLT1 MRGBP MRPL3 MT-CYB MTCH1 MTMR14 MYL6 NDUFA3 NIT2 NOB1 NR1D2 NUDCD2 NUTM2D
PABPN1 PAICS PDLIM1 PFKP PGD PHIP PIKFYVE PLD2 PM20D1 POLE4 PPFIA1 PPM1D PPME1 PPP1CC PRDX4 PRKX PSME4 PTPN12 QTRT1 RAB1B RABL3 RBM28 RBPMS RIT1 RNF115
RPL23 RPS2 RPS24 RPS28 RRAGC RRP1 RTEL1 RYR3 SCYL1 SELENOS SLC25A13 SLC9A3 SNRNP40 SNX13 SNX17 SPCS2 SRP72 STX2 TBX2 TCF7 TCF7L1 TF TMEM256-PLSCR3 TNRC18 TRAM1
TRIB1 TRIR UBXN6 UCK2 UPF1 URB2 USP22 UTP14A UXT VAT1L WDR19 WDR26 ZMAT2

microRNA: hsa-miR-193b-3p
